# LMF1

Organism: Homo sapiens
Source: Harmonizome dataset Pathway Commons Protein-Protein Interactions
Set type: interacting protein
Association: protein-protein associations from low-throughput or high-throughput protein-protein interaction data
Measurement: association by data aggregation

lipase maturation factor 1. The protein encoded by this gene resides in the endoplasmic reticulum, and is involved in the maturation and transport of lipoprotein lipase through the secretory pathway. Mutations in this gene are associated with combined lipase deficiency. Alternatively spliced transcript variants have been found for this gene. [provided by RefSeq, May 2010] (NCBI Entrez Gene Database, 64788)

Genes (4):
- LIPC (lipase C, hepatic type)
- LPL (lipoprotein lipase)
- NRF1 (nuclear respiratory factor 1)
- PNLIP (pancreatic lipase)

Link: http://www.ncbi.nlm.nih.gov/gene/64788
